Organism: Homo sapiens
Source: Enrichr library GWAS Catalog 2025
Set type: genes mapped to variants associated with a trait
Resource: https://www.ebi.ac.uk/gwas

Genes (9):
ADAMTSL3, BCKDHB, CHRDL2, COL11A1, DYM, GDF5, SH3GL3, UQCC1, WNT4

Gene set: SPINE BONE SIZE
